Organism: Candida albicans SC5314
Source: Candida Genome Database phenotype annotations

Genes whose perturbation gives this phenotype (1):
- CCZ1: null, homozygous diploid, classical genetics PMID:26471407

Phenotype: metal resistance: decreased (iron cation)
Parent terms: is a metal resistance: decreased
